Organism: Homo sapiens
Source: Harmonizome dataset COSMIC Cell Line Gene Mutation Profiles (part 1 of 2)
Set type: cell line
Association: gene-cell line associations by mutation of gene in cell line
Measurement: gene mutation by data aggregation

Genes (4903):
TRIP12, CRY2, ZMYM3, TRAK1, ARHGEF16, GRAMD2B, SMC2, ADGRL2, SCAND3, UGT1A7, AQP4, CRISP1, TMEM74, TMC5, OR14A16, FANCD2, SLC5A11, ZNF385A, MAGI2, MORC3, OR12D3, PCDH11Y, C2CD3, PCK2, ADAM7,
DMP1, SRGAP1, SLC4A5, AHCTF1, SEMA3E, KLK4, DPP6, TLR5, HLA-DMB, ABCA9, GBA1, TACR3, DAOA, TBC1D3P2, CHGA, PRDM12, GUCA2A, KLHL20, GDA, OLFM4, PRKACB, ZNF527, IFNAR2, CHRDL2, EBF3,
RAB11FIP2, KIF5C, RGMA, ZNF793, RGL3, PGLYRP2, GRIA2, TRAPPC8, VWC2L, GSTO2, CNKSR3, GPLD1, PRRC2C, MMUT, KCNK13, KRTAP5-4, COL3A1, SLC4A8, MICAL3, GRIK2, PCDHB7, CNTROB, MAP10, GPR34, BHLHE41,
VIL1, CTSF, OLFML2B, TOM1, KIAA1958, SYTL2, NUP188, FARP1, FHAD1, WDR19, PGLYRP4, RHOH, TBC1D15, MYBPC2, CNOT6, SCRN3, SRCIN1, INSL4, HLA-DRB5, OR13C3, RNPC3, GPS2, GAL3ST4, CTNNA2, BMI1,
SLC35B3, PTPRR, HDC, ARHGEF5, RTF1, GALNT5, SYT4, LRFN5, EFS, ANO7, SYCE1, KCNA4, NRXN1, SMARCD2, TRIM54, TRHR, MICAL2, SPTBN4, FAT4, AQP5, NOL4, ABLIM1, TRHDE, RPS26P3, NAALAD2,
SLC7A14, ZDHHC11, RALGPS1, PHYH, ATG13, ACVR2B, PHACTR3, DOCK3, CAPRIN1, FOXA1, TOGARAM1, SSTR1, MPV17L2, CYP4X1, MED12L, PRSS45P, CASP10, KALRN, ATP2B2, SLC2A11, CD1E, ACAN, GAD2, RAPGEF4, TOGARAM2,
ETFBKMT, PCNA, IBSP, TBC1D4, SLC35F1, JMJD7-PLA2G4B, STPG1, SLC2A14, DNAI1, BEX1, CELSR1, EPHA7, SGCZ, IL21R, CORIN, EFCAB3, CLEC4F, RNF13, PWWP3B, NAV2, FHOD3, MAK, OR4K5, ZSWIM3, HTR1F,
RTN4RL1, ABCB4, IER2, MTCL1, RGS18, MX2, NPIPB15, TMEM105, HIPK3, CSMD3, SLCO3A1, MYCBP2, RYR1, CCDC117, WNK1, ADPRH, SAMD9, OR2V2, LGALS2, FLG2, SIGLEC15, TMPRSS11B, POLR2D, METTL18, SASH1,
GTF3C2, PLEKHM1, GGT2P, INA, BCL2L12, PPL, RHBG, PIK3AP1, SLC36A2, XIRP2, WIPF1, CCDC80, CCDC107, MRTFB, TC2N, KCNC4, CTSD, DROSHA, FOLH1, CHIT1, PAX8, EIF4G3, URM1, CCDC9, SFRP4,
OGDHL, DTNA, TLR3, LY6G6F, BBS9, PTPRM, GCNT2, ZNF257, OR6V1, DOCK8, ABCG2, GPC3, SERPIND1, FAM171A1, PER3, BEST3, RBL1, PHRF1, SBK2, EPN1, GLYATL1, PTAFR, LAMA3, JARID2, CHN2,
PTCH1, ODAD3, APOBEC3A, OTOP2, TNF, ARID5A, OR4C11, RPL3, CEACAM5, VRK3, GRXCR1, OR51F1, CEP72, ZC2HC1B, CDHR4, CACNA1E, BPIFC, FAIM2, UGT3A2, CFAP36, CELSR2, HTR2C, GPR179, OBSCN, ATP8B4,
OR51J1, LRP10, ZFYVE1, NMNAT1, PIGK, ATG2B, QRSL1, KIR2DS4, VPS13C, CCT8L2, U2SURP, AKR1C4, NXPE2, RABGGTA, PLEKHO1, MICALL1, UNC45B, IGSF11, SS18L1, ANK3, FUT9, COL19A1, PCLO, TMEM14EP, ZNF691,
ACTN4, NLRP2, NDRG1, B3GNT7, OR2T4, FAM170A, ELAC2, NUDC, TRIML1, ZNF326, THG1L, FASTKD4, STMN2, FGF1, ANK1, CCN4, INTS2, SLC6A14, GALK1, A2ML1, POLA1, MTRR, CTNND2, TMEM63B, GRIN2A,
FILIP1, MAB21L1, HGSNAT, HGF, OR2A14, APOB, SPINK9, AFF1, AFF3, WT1, LEMD3, BLZF1, LAMB3, WASF1, ZNF215, CPAP, LIMCH1, GPR35, OR5K4, GGTLC2, METAP1, CCDC33, COL5A2, NPY2R, LRRC37A3,
OR2V1, ZNF502, PA2G4, OR2A7, KCNE2, FIP1L1, RC3H1, COX4I1, CA3, RANGAP1, NR3C1, PLEKHG6, MEGF10, HDAC4, PDIA4, ZNF716, EVX2, NSD3, SPNS3, EPAS1, RAB11FIP1, PLEKHA7, COG5, ARHGEF10L, XRCC6,
POM121L2, EPHA2, THRB, SNTB1, CTDP1, ADAMTS18, NBAS, MCM6, AVIL, GORASP2, ITGA10, ADGRA2, SORT1, BCKDHA, RFPL1, CSNK1G2, NOS1, DLK1, ZNF487, POLL, TTC29, PPP1R13B, NAA25, TKTL2, SERPINA6,
AKAP3, VWDE, RNF123, ASNSD1, POP4, MRPL22, DIABLO, OPN5, EBF2, RALGAPA2, ADGRF2P, LPO, PVR, C6, CYFIP2, TSPAN18, TCF20, NYNRIN, HPX, SSX3, CCDC180, UST, GUCY2D, OR10G7, EPHB6,
HEPACAM, ARHGEF17, DEPDC5, KCNH7, EPS8L3, PI4KA, DEFB119, AIG1, SLCO1B3, TDRD12, MTOR, SLIT1, APPL2, EPB41L4B, PPARGC1B, PRKG2, OPCML, FOXM1, ATP13A4, PLEKHA2, MS4A2, GALNT10, SEL1L3, AQP7, GLS,
YBX2, TMEM200C, CORO7, TYRP1, PRR5L, SLITRK1, FAM186A, ZBTB2, ZRANB3, OR2M5, ALKBH5, SLC12A6, MYO1C, COCH, LCP1, SIGIRR, DIAPH3, ITGB4, TRIM64B, PCDHA3, FGD5, CSTF2T, SPACA7, PTK2, LRRIQ3,
CUL1, BARX1, EYA2, ABI3BP, GMEB2, ANO3, DET1, GOLGA2, LPCAT2, VPS45, TNNI3K, NRG3, LILRA3, SCN2A, LYSMD1, FKTN, PHC3, ADGB, CCR7, TMC8, ECEL1, UBE2U, MAGEB1, ZNF354C, FOLR3,
C9, SKOR2, ZPBP2, MSRB2, FAM151A, AVPR1B, NEU3, CCDC47, KDM5D, ZP2, CCDC12, PHLPP2, HDAC11, TRPM7, ZBTB3, CFAP45, ECHDC2, CETN1, ACADS, SLAMF9, OR8K1, EEIG1, SF1, KLHL4, PCDHGB1,
PRCP, TSNAX, ZBTB37, PCDHA4, HDHD3, FSCN2, CAB39, AJAP1, SYT11, SMPD3, TXK, MUC5AC, MECOM, KIF2B, LCN10, TANC2, PLEKHF1, CDCP1, MYO19, ZNF560, KCNA6, MTERF3, ZNF225, TM6SF1, ZNF776,
IQUB, PMF1, FASTKD1, PRSS16, SDS, SLC9C1, CACNG3, CYP26A1, STXBP5, CRIPAK, TLR10, ZBBX, PAPSS1, UNC5CL, IMPDH2, OR1L3, GOLGA6C, MANEA, UBA6, TUBG2, TTLL12, PRKG1, SCG2, TNIK, WWOX,
LRRC4C, EHMT2, SCCPDH, BAZ2A, FAP, SERINC3, SNN, PCDHGA6, IGSF9, HECTD3, HSPB7, PRUNE1, CGNL1, HSD11B1, CCDC74A, DOCK10, AMOTL1, OR2B11, LRRC32, KCNT1, EVPL, LMAN1L, OR51T1, DDX31, CFHR2,
XKR4, ZNF736, DEPDC1B, DSC2, THRAP3, MSTO1, BBS2, CGN, BMPER, PPP1R12B, CD300E, TRIM24, KCNN2, MYO18B, CDH10, CNR1, RAI1, BNIPL, ADAMTSL3, TEKT2, CAMKK2, TRPM4, ARFGEF3, CHD7, USP41P,
SYTL4, HK3, RAB31, RDX, ZNF394, NUP155, SPATA8, KL, AKNAD1, PTPN5, PLCB4, ABCC3, CASZ1, SMU1, COL1A2, MYH10, SNX31, PHLDA3, ABL2, BIRC8, NOS1AP, ZNF253, DUSP4, GABRB2, THBS2,
ESAM, TRPM8, ZNF12, ATF7IP2, CEACAM8, HSPA6, PSMC1, ARHGAP24, FXR2, HYCC1, PLA2G7, PAPLN, ADAMTS14, CHL1, TXNRD3, GPR21, RPS6KA6, GRIN3A, AXDND1, TNRC6A, KRTAP6-1, GALNTL6, OR9Q2, TMEM42, RIN3,
SYT16, LINGO2, PTTG2, TENM1, PLD5, GALNS, FBF1, CCN5, FLI1, SPTBN5, OR13C2, GLYAT, RIOX2, EGFLAM, SLC38A1, CD300C, FRAS1, RNF39, GALNT17, NTMT2, ADAMTSL2, MAGI3, ZDHHC12, HAL, RAB2B,
PLCB1, PCDH10, TXNDC16, ZNF10, PPIE, SULT1B1, SART1, ABRAXAS2, KIRREL1, FAT3, SPAM1, UTRN, CDH18, IARS2, EYS, MEIS3, XKR6, RHOT2, THEMIS, NEFH, SLC39A2, ZBTB35, CYP8B1, SLC25A26, UBAC1,
DISP1, RBM45, SLC7A11, ZNF492, NRSN2, ATOSA, CD3G, FMO1, PPOX, IFNA7, LIMK2, KRT3, DACT1, SNX20, TCHHL1, CTDNEP1, SOWAHB, OR11H4, FGF21, SEZ6L, ADAMTS4, KRTAP29-1, CYP4B1, YIPF2, RTEL1,
LRP8, CYP2C19, MCMDC2, ITGBL1, MAGEF1, CALR3, SLC1A3, TTC13, CLCN6, DSN1, NCOR2, GPRIN3, ZNF426, TTLL2, TRPM5, CACNA1S, FMN2, CYP4F12, FTMT, USF3, SP4, NLRP10, TUBA3C, PLA2G4A, PON1,
ZNF66, OR8H3, ICAM4, SCLT1, SPRR2D, NUTM2A, WNK2, ST6GALNAC3, ZNF331, NOC3L, NKAIN2, NHSL1, CPA6, JMJD7, ADRA2B, UNC13A, IMPG1, ADAM11, WWC1, PDE3A, GLCCI1, SHC2, CALCRL, TRIO, MUC5B,
EXT2, SIK2, ZBTB32, PGBD4, FBLN2, TMEM169, PDE1C, OR52E4, CFAP251, SLC13A5, CHRND, SLC51B, MGA, DEFB121, CDK3, TSPYL2, SOWAHD, FBLIM1, NUMB, ENOX1, DHX38, KDM3B, STAT6, USP49, BDKRB2,
PRSS53, MAST4, GRIK3, CYLC2, UBAC2, TTC17, GEMIN5, MSH4, CD96, SLC9A8, CCT7, SKIC3, PABPC1L, MYH4, COL11A1, ZDHHC8, MDFI, PKD2, SPESP1, MAGEB2, TENT5C, KMT2D, MUC3B, KCNAB1, TAL1,
BCOR, DOCK4, CYB5A, CITED1, MEN1, ELAPOR2, PCID2, FOLH1B, SEC16B, SLC7A3, MAB21L3, TADA1, LYPD4, HABP2, FZD10, NWD1, NOBOX, PARVG, PRDM14, CENPQ, PAQR6, USP47, CRYBA2, RASA3, STAB2,
NYAP2, DCLRE1A, HOXB6, ADPRHL1, BDNF, SORCS3, ZDHHC19, PSME4, ANKRD30A, SLC1A7, PRODH2, AMHR2, CDK13, OR4N5, F10, RASSF1, KCNK9, GHRHR, LMAN2L, CHRNA2, NDFIP1, WASF3, CRISPLD2, HELB, OR52A1,
ENTPD1, DHX8, CLASRP, XPO6, RIN1, CSF2RB, CACNG4, FRMD3, NBEAL1, RUBCNL, JPH2, UGT2B4, SH2B1, HFM1, UVRAG, ISX, RAD54B, HTR3C, P4HA1, BRF2, PRPF3, ROBO1, FAM27E5, SLC5A1, P3H1,
CCDC148, PPME1, TMT1A, TOP1MT, OR7A2P, CNTN5, TSPYL6, PSG3, PTPRU, CDH17, CFAP100, NIPBL, SPDYE4, MAP6, BCL6B, PODXL, SLC12A8, GLIPR1L2, TJP3, RLF, SERPINA3, GAS2L2, HYAL4, COL24A1, OTOG,
SLC5A4, CR2, ZNF804B, SLTM, DHX30, CES4A, PITPNM1, LRP12, NMBR, PTTG1IP, SCYL3, TMEM232, SMG6, TRIM61, DUSP22, MTMR6, BRSK1, PIF1, GYG2P1, PPARG, MCHR2, SEC14L2, POGZ, ASB11, PKD1L1,
HBB, NBPF3, DST, NRXN3, ATP4A, KDR, CEACAM3, LGI3, POM121, FRYL, MMP16, SCN5A, WDR33, MAPK3, PRR5-ARHGAP8, ZMIZ2, OR2T27, SBNO2, YY2, ENPEP, GFRA2, GPR101, MROH2B, GNA12, SVEP1,
ATP2B3, ZBTB10, NGF, GJB4, THNSL2, ZNF420, SPSB3, AMTN, NME8, GLP1R, LUC7L, DACH2, KCNK1, IDO2, CDK5RAP1, ZC3H6, SYNRG, PANX1, PPM1A, HSPG2, OR4D11, CDH16, DTD1, GLI3, P2RY11,
C7, DICER1, LRP11, TNNC2, ZBTB16, MAPK11, MROH2A, ATP2B1, NEURL4, MLKL, WIZ, RIPPLY2, SNTG1, CXCR6, MYO10, KLHL13, ERGIC1, ADCY3, TMPRSS15, ZNF84, GZMB, GSG1, LNX1, CRACD, ZNF697,
HTR1A, OR6C1, CD207, PRSS55, CAPN9, CCDC63, SEC61A2, COL17A1, KIF14, SLC35F4, PTPN3, MCF2L2, KCNJ5, RHPN2, PTN, LRP1, ZNF454, OR5AN1, FHIP1A, ANGPTL1, RALGPS2, DACT2, DDX60, BRAT1, ELFN2,
GABRA5, CHRNA9, PAXBP1, SNPH, KLK13, IQCH, RPGRIP1, PTH1R, STK36, ARID3B, ZNF3, CXXC1, SRGN, SHCBP1, ABCC2, NTN4, DYRK1A, SEC16A, SLC22A10, IGF1R, PUS7L, KCNG1, ACAD11, ST8SIA4, AAAS,
KCNK15, WDR64, IQSEC3, OR3A2, FGB, PCSK6, ECHS1, P2RY10, KSR2, ZNF224, DSEL, CDR1, EYA1, PSMD14, REPS2, IL3, FGD2, EPB41L1, ALDH8A1, PCDHGA8, F5, PLOD1, GSTO1, LIN7C, SCN7A,
RIPK4, PCDHGC3, DNAAF1, FAM124B, LUZP2, MTUS2, AK5, ANKRD24, ODAD2, PRR12, ARHGEF38, OR5I1, STX8, INPP4A, PPP1R16B, MTCH1, SIGLEC5, DCAF12, HYDIN, PRKAR1B, KLHL1, COL8A2, INPP5F, PLEKHM3, HHAT,
ADGRE1, ELOA2, SYK, CASP5, FTSJ3, NMT1, APLP1, USP42, AHRR, CDC37, ZCCHC2, MRPS2, KCNC2, SKAP2, ANKRD11, TRANK1, REG3A, NLK, CEACAM7, TMPRSS12, DOCK2, CSTF3, PSEN1, MAPK7, SPEN,
GLMN, APEH, TNR, PLCE1, SERPINB5, MUC16, PABPC4, AK7, PLA2G3, PPRC1, EEFSEC, ZNF518A, SEC14L5, SRGAP2, SMYD3, IFNL1, DCAF8, ADAMTS19, TEKT1, GTF3C3, IL2RB, ITIH5, HIVEP1, MCOLN1, NDNF,
OR51D1, HAUS5, KCNH2, WWP2, FAM114A1, RTKN, RGS4, UNC93A, ZNF136, B4GALNT2, NLRC4, LETM1, FCN3, CATSPERB, PHF3, RIPPLY1, ZNF343, DDN, STK26, PCDHA1, FOLR2, DSG1, PGM3, PJVK, LCN12,
SETD5, PCDHGA9, GABRB1, EFCAB11, RYK, NUDT13, SLFN12, MAP9, MAPK14, TMPRSS11F, EML5, PARP8, MIPOL1, PRAG1, TIPRL, GNAS, GBP6, ZNF229, IGHV1OR21-1, PDPN, SRRM4, HRNR, PIP5K1C, CNTNAP1, LIG1,
ACR, EIF3F, PELI2, AP2A2, HTRA3, FARP2, DOK5, HEPACAM2, ZNF875, CACNA1G, KHSRP, ADCYAP1R1, EP400, TRPV5, SEMA3A, OR5H1, AIFM3, GPR15, KCNA5, MYO18A, SYNM, SLIT2, TRIM37, WNK3, NUDT7,
RINT1, SUPT20H, CHMP6, NDC80, CPXCR1, ENKUR, ZNF521, BCLAF1, CDKN2A, NPAS4, TAGAP, RBAK, UBQLNL, ZBTB34, ATP6V0A1, P3H3, MED23, FGA, RASIP1, GUCY1A2, ERG, PLCH1, VEPH1, IQSEC1, DNAL4,
FAM3D, EZR, NAV1, SYMPK, MYH3, NDE1, EIF3H, ZNF668, FAM110B, CCDC39, LAMA2, DTL, SLC38A11, OR6Q1, CBLIF, TTC12, CXCR1, SLC25A23, NOSIP, SLC9A7, SERPINB2, FNDC7, CCKAR, ZXDC, AGAP2,
UNC5D, ZNF407, MTMR4, ZNF835, DAB2, CAPN5, TULP4, CLNK, CALHM3, SLC8A3, RNASE2, KLHL2, ZNF142, FGG, KCNB2, SHMT2, HAS2, FOXB1, HTR1B, OR4Q3, DACH1, ZFP28, PSD3, FDXACB1, WNT3A,
LRRD1, CAMSAP3, HMGXB4, ZKSCAN3, JSRP1, RIMS2, PKHD1L1, SCAF4, NTNG1, MEF2D, ZNF618, PDE7A, B3GNT2, OR51B6, CPM, OR2A5, LRRIQ1, ADGRG4, CDH11, CAPN14, PCDHB18P, TEKTL1, TET3, SIPA1L1, ATP8B3,
DCAF5, AKAP6, OR7G2, FGFR1, TGFBR3, ACTB, ZNF536, CCDC137, SPDYE3, MDH1B, BUD13, GOLGA3, KCNG4, PURG, ITGA11, PLA2G12A, ITPR1, SYT9, ERN1, VSIG4, MRAP2, FPR3, GRIN2C, TSC2, CEP170,
CASTOR1, SPATA2, MYEF2, ABCB5, STRIP2, CLDN14, PLIN4, BCAR1, TRIM63, CFAP52, ANTXR2, LECT2, PACS1, PLB1, KIF26A, IFNA8, MOV10L1, ZNF239, ZNF417, UBN2, BFSP1, RBM46, INTS8, ERCC6L2, RREB1,
MAP1B, FAM221B, DNMT1, TEP1, LRRC30, USP44, LBP, ATP2C2, SPACA1, EXOC4, CACNB1, SCIN, BTNL2, ATP6V0A2, DNAI4, SLC16A13, USP20, GRIA1, POU6F1, FCHSD1, EPHA6, ECM1, IPO5, TTN, ZNF583,
CFH, ANKRD31, GUCY2F, CEP295, IQCF1, SLF1, NUFIP2, TMPRSS5, BTBD7, ANKRD12, PLA2G2D, NGEF, COL16A1, MYL5, GCLC, COP1, ANKRD34B, AK9, HSH2D, ITPKB, ASTN2, RHBDL3, ZNF772, MLPH, SEMA3B,
SEMA4F, CEP68, MAPKBP1, HHIPL1, EPG5, SLC22A6, SHCBP1L, SEMA4A, PCDHGA2, PTPN22, KMT2C, PCDH17, MYO7B, KRT2, PLXNA4, ANKRD27, RIPOR3, P2RY12, OPRM1, COL15A1, USH1C, KRTAP9-1, FRZB, GTF3C5, PHKB,
LAT2, OR4A47, LHX8, RSPO3, TTC3, ULK4, PABPC1, VAV1, MINK1, STX11, PCDHA6, POU5F2, COL26A1, ADGRV1, PLEKHH2, KLK8, CDYL2, CIT, OR9A4, SYNDIG1, AGBL1, SH3PXD2A, IGF1, EXD3, ITGA2,
TTYH2, SLC22A11, ROBO3, HTR2A, RBMXL3, DZIP1, NOB1, OR8B2, MTF1, PKD2L1, SV2B, OXGR1, ATXN2, TANGO6, GALNT8, CDK11B, MOB3B, DDR2, RAE1, FCGBP, ZNF382, RPS6KA5, CYP2C18, HNRNPR, TTC7B,
MYF6, BCAR3, TMEM63C, ASAH2, BUB1B, ARHGEF1, FRMPD2, ESRP1, TIFA, HSPB1, KCNT2, DOT1L, CPA3, ARHGAP26, NPHS2, MYH15, GHR, ITGA7, SFMBT2, PRR16, LIPT1, HERC4, ITGAD, MYO3A, OMA1,
ZNF516, BAG6, ZC4H2, CFAP43, OR5W2, ZNF135, NUDT4, UTY, LCN1, ACSS2, SPTA1, GXYLT2, REEP1, KRT6A, DEFA4, ADAMTS9, ZBTB22, VWA5B1, PSD4, SALL4, THBS1, PTPRD, CD22, CEP95, KIF15,
RAD51AP2, DDX54, IPCEF1, SHISA9, ABCA8, OTOA, CHD6, MYO15A, MCUB, SGSM2, GABRP, CYP2A6, SLC47A2, H6PD, SLITRK5, SLC26A8, HIVEP2, ERN2, AATF, TARS1, WARS2, GABBR1, LRRC36, DZIP3, EPB41L5,
IL17F, ST3GAL3, DSCAM, USP34, CPNE5, NOTCH1, GPHRA, ATP9A, ZSCAN25, POM121C, LRRC55, ENPP7, SP140L, EPHA3, OR1C1, VSTM2L, ZNF525, JAKMIP2, PKD1L2, CCSER2, AMOTL2, MINAR1, VEGFB, AHSG, NR1D1,
ELF3, OR11L1, PSG1, HSPA14, FRMD1, GLI2, SERPINB8, DBH, USP30, DGCR6L, ZNF548, DNM2, INPP5E, XPO7, DGAT2, MVP, TRAP1, SEMA5B, ZNF148, GLCE, OR1D2, TRDN, CHRNA7, VIT, ADAMTS15,
OR10A3, OSBPL3, GTF2IRD1, FCHO1, TRIM6-TRIM34, SLC3A1, TMCO2, NIPAL3, SYTL3, ZNF98, WDR25, FBXO38, IQGAP3, IP6K3, ABCG8, SMG1, SNX29P1, MMAA, ZC3H13, GOLM1, OR8B12, SEMA3G, PODXL2, FCRL3, OGDH,
OSBPL6, MTMR8, CAPN11, SLC17A2, LRP1B, ALKBH6, SORCS1, IL17RC, SDHB, ZNF729, KIF1A, ZNF404, CLSTN1, KIAA0319L, FBXO24, GPR50, NFKBID, PDE7B, TSPAN11, CNR2, KCNIP1, TRMT1L, SRRM3, RANBP17, ZBED4,
PLIN1, GPRC6A, VWA2, CHD8, PLPPR4, KIF1C, OR10A4, FANCI, OR3A1, CGREF1, TDRD1, NCKAP5, WDR62, MYH6, ADTRP, LHX6, NOS3, CXADR, FRA10AC1, HMSD, DPP4, LRRC37B, RNF216, PLEKHG5, SCAF8,
TRPS1, SF3B1, DLK2, IL38, PPA1, CEP20, CRTC1, SKIL, SBF2, TPD52L1, OR4M1, ST6GALNAC2, PSAPL1, EBPL, WEE2, ABCA4, ZNF648, PDGFRB, ARHGEF37, KDM2A, UVSSA, PKD1, NLRP11, TMEM161A, PPEF1,
FAM13C, PCDHGA1, ANKIB1, DHX57, SEMA6D, HTT, RRBP1, TRIP10, STC1, PRAMEF2, ADAMTS3, AP3B2, LIN54, DCD, GABRR2, ACCS, TACC1, HERC2, KLK12, CEP350, SLC25A31, PCDHGC5, CAPN3, MYOF, HEG1,
LCE2B, PCDHB3, DLL1, ERBB4, KRT26, RFPL4A, SHKBP1, NALF1, CCNA1, CABIN1, OR2T3, FBXO47, TAS1R1, HSPA1L, C8A, OR10K2, PACC1, SF3B3, ARSF, MYBPC1, STK31, OR14K1, PIK3R5, GAPT, ABHD11,
PNPO, DHX33, TTC31, IPO9, MDGA2, PRDM10, MMRN1, CLEC5A, VANGL1, SCGN, PLEKHG1, OR6N1, ATXN2L, HSD17B2, FPGT, ADAM22, SCARF1, DAZAP1, RAPGEF2, PANX3, PDE11A, BLNK, SZT2, AHR, COL4A4,
PEX10, HACL2, TBC1D2B, DRAP1, ARSH, MBD5, SMPD1, SLC2A1, CNGA3, CES5A, KLHL29, SERPINA11, USP9Y, ABLIM3, PCDHGB6, VAMP4, SDCCAG8, PCDH8, SELE, SLC26A2, ZDBF2, SIX4, TUBB4B, KCNU1, SHISA2,
CNOT12, PRKCB, MUC12, CLINT1, TTLL6, DDIT4L, GAREM2, SLC22A16, EPB41L4A, FHIP1B, PIGA, KCNJ8, TNS4, MTO1, REM1, ZNF358, CCNB3, ARHGAP36, DUS4L, TNC, OR2T1, LMO7, HIRA, PARP9, PROP1,
COL20A1, CDK12, AOC3, ATXN10, SCN3B, COLEC12, ISL1, PCNX2, FOXK1, AKR1C2, OR2T8, DGCR2, SPRR2B, ZNF440, PABPC3, PLEKHG4, PI15, AP2B1, OTOGL, ELMO1, RAG1, SSC5D, DSCAML1, ZNF177, TAAR2,
ABAT, CTSE, THSD4, TK2, SLC26A3, TRIM42, ALPK2, EXOC2, RGS16, DRD5, GRIA4, PTPN4, MED13, POU4F3, KIR3DL3, ADGRL1, KCNQ5, FYCO1, CYP3A43, NPHS1, ZZEF1, SLC35F3, DNAI3, AMY1A, CD36,
NPC1L1, SPAG4, SH3RF1, SLC6A1, EPHA1, TMPRSS7, ATXN7, OR4K2, SLC6A17, KRT16, GRIK5, PRAMEF11, CUBN, HK1, OR2H2, MYOM3, S1PR1, USP48, ACSL4, KLHDC8B, STYXL2, MPL, FER1L6, NXPH1, PROX2,
PF4, MAPK8IP3, THADA, ELP2, PAXIP1, PERP, SLC8A1, AQP9, GCNT3, MYOM2, SLC44A1, AGBL4, FBXL13, SAMD7, GABRG1, CLYBL, TNPO2, OR2AP1, TLN2, GRHL3, PTH, DMGDH, TRIOBP, IGFALS, VWA3B,
SPRED1, DNM3, CCDC142, DTHD1, PRSS54, CLEC4M, PCDH15, XKR7, PCDHB8, MMP20, PPP1R3A, HTR1E, CPNE1, COPB1, HCN1, RGS8, SNCAIP, FNDC1, SLCO1B7, BRD4, OSBPL10, SPART, HNF4G, CNGB3, ZSCAN12,
ZNF34, CNTN4, GRM4, SLC6A13, METTL17, MAGEA5P, SLC37A1, CRMP1, OTOP1, TUBGCP5, SKIC2, SEMA3F, NRAP, ALK, PCDHA7, PPFIBP2, EXOG, GPHN, GMCL1, AFG2B, TSPO, IL18R1, ZNHIT1, KCNH8, IKZF4,
GPR157, LCE6A, FBXO11, ESR1, AFF4, SEMA4B, FBXW10, PGF, LGR6, FBN1, CHML, COL28A1, OR2L13, ZNF300, SLC29A3, MKRN3, PCDHGB4, BMP10, NLRP7, CCIN, LRRC40, ZNF687, FSTL4, SLC6A5, HEPH,
PAPOLG, COMP, OR4K15, SLC5A7, ZNF814, MAGEB4, IRGC, ETV6, SYNPO2, TDRD6, UBXN2B, DYM, PGBD5, ADORA3, EXO5, EZH1, ZNF14, EPHA5, VWA5B2, SVOP, SHANK2, KIR3DL2, DCDC2C, SHROOM3, ZNF551,
FBXO2, BMP8A, ALDH1L1, COL9A1, SLC15A1, DPY19L4, PPP4R3A, IQCF2, MIOS, ZNF804A, LMOD1, USP26, ALOX15, LRRN1, OR2J2, OR2T2, SEMG1, IGSF3, PCDHB16, KLHL6, SNAPC1, CTNNA3, USP35, SLC38A10, MPRIP,
ADAMTSL4, ERICH1, GSTM2, AASS, YY1AP1, IL10RA, LRRC66, MUC17, NOLC1, CLGN, RP1, ALG10B, DHFR2, SAGE1, RANBP3, DPEP2, AEBP1, PGBD2, MFSD1, FYB1, ACSBG2, NKAPL, RNPEPL1, MYPN, ADAM2,
DYNC2H1, KLHL3, KIRREL2, PNLIP, HUNK, ABCA12, WDR44, OR11A1, ZBTB21, UTP14A, GMFG, CNTNAP4, POM121L12, TCF21, LRP5, GLRB, CRACR2A, CYP7B1, CCDC57, TMEM132E, SEC24B, TMEM26, SH3TC2, ORM1, NPBWR2,
SEC14L1, CHRNA4, TIE1, PIPOX, GZMH, OR10A6, MYF5, RPS6KC1, FAM47C, PCDHB6, SLC22A24, ZSWIM2, ANO4, EPHB4, PADI1, SIM2, ACTL7B, PALD1, GRK5, SDK1, SIRPG, TNFRSF17, MYL7, NAT2, MS4A7,
IGHV1OR15-9, MYO3B, NTRK1, RNF121, ZNF507, MAP3K14, CD79A, RGS3, SORL1, ALPG, DHTKD1, MYOG, PLAU, SCUBE2, FRMPD3, KLHDC10, ZNF559, MPDZ, ADGRD2, TBC1D8, CEP57L1, CYFIP1, PGK2, MRPS15, ZNF335,
TMEM231, MET, ANPEP, SLC39A9, NRDC, ARK2C, GGT6, DMRTC2, SLC35B1, LILRA4, NKAP, DNAH9, WEE1, WFDC10B, CDHR3, TBX10, VPS13B, BAHD1, ITPRID1, RHOBTB2, ROBO2, EPB41L3, GPRIN2, ATAD2, MYO1G,
ZNF676, TSGA10IP, ITIH6, FGD3, ZNF532, GPR17, OR10Z1, GALNT15, CNTN3, PDE1A, ART4, PAX6, OR6F1, KCNF1, SDC2, PCED1A, LOXL2, GRM3, KAT6A, KRT75, CDH9, PTPRG, HNRNPL, ACSBG1, CUZD1,
ZAR1L, NUP54, BRIX1, CLCN4, SLC22A25, NUAK1, TNKS, ANKMY1, COL5A3, KIF1B, HECW1, VSIG10, AFF2, CADPS, SEMA5A, ABCC5, ERVW-1, BCL6, ATL3, PRRC2B, CNEP1R1, ZNF541, TPCN2, OR4A15, NDRG3,
ANKRD36, ATP10B, LGSN, RLN1, DIS3L, EP300, FIG4, CYP2A13, GSS, IPO7, PDS5A, SAMD3, RNF40, NPAS3, CENPN, IFI35, OR10Q1, MMP15, ADGRE4P, SLC1A6, TCP10L3, RBM27, RXFP1, NFE2L2, CCDC27,
COL21A1, ST18, SPDL1, CLASP1, KLHDC8A, H2AC1, OR6N2, NFATC2, ZNF610, AMY1C, TRIM34, GDE1, RGS7, NOD2, INPP5K, MYT1, MEI1, CEP85L, HHLA1, TECPR2, FAM90A20, CCKBR, FSIP2, TACC2, VIM,
SPARCL1, TCERG1L, MARCHF7, RTN2, LGR5, HHATL, CC2D2B, OR2C3, TEX2, LRRC15, HIPK2, PBXIP1, IFT140, ATP2B4, B4GALNT4, ATP2A1, LLGL2, GALNT9, FAM47A, GAB1, ITIH3, TOR1AIP1, REEP4, DPPA2, MAP4K2,
TMEM156, ZNF526, GLP2R, DENND2C, KCNQ3, GMIP, LATS1, TSHZ3, ASAP3, SQSTM1, IGFN1, PYROXD2, TUBGCP2, CLEC18B, ADH4, PDCD1, PROKR2, OPLAH, DDX42, CCT3, ABTB1, HLA-DQB1, SERPINI2, TNS2, GANC,
SLC8A2, DPY19L2, OR6K6, IGF2BP1, NPHP4, TNRC18, KATNAL2, FIBCD1, PCDHB14, PLA2G5, PARP6, OR52K2, MYH2, CHST9, CARD11, CCR4, ILF3, CRYBG1, NELFB, CACNA1D, UGT2B15, CWC22, CADM3, OR5V1, ACOT6,
OPN4, KRT28, APOBR, OR4A5, NEIL2, SPMAP2, VIPR2, UGT2B28, RNASEL, CPSF3, CATSPER4, CYTIP, ZNF730, RABEPK, NFATC4, PLCB2, STON1-GTF2A1L, MAPK9, ZER1, LRPPRC, SYT13, CCDC70, ZNF311, DBI, SMARCC1

Gene list: MEWO
Human skin malignant melanoma cell line. (BRENDA Tissue and Enzyme Source Ontology, BTO_0003301)
